Organism: Canis lupus familiaris
Source: Gene Ontology annotations
Aspect: biological process
Evidence codes: IEA electronic annotation; ISS sequence or structural similarity

Genes annotated directly (2):
- ADRA1A (adrenoceptor alpha 1A): involved in, IEA; ISS
- MTPN (myotrophin): involved in, ISS; IEA

Genes annotated directly: involved in, IEA (6):
ADRA1B, BMP10, EDN1, HAND2, MEF2A, SLC9A1

GO term: positive regulation of cardiac muscle hypertrophy
Any process that increases the rate, frequency or extent of the enlargement or overgrowth of all or part of the heart due to an increase in size (not length) of individual cardiac muscle fibers, without cell division.
Identifier: GO:0010613
Parent terms: is a regulation of cardiac muscle hypertrophy; is a positive regulation of muscle hypertrophy
Regulates: positively regulates cardiac muscle hypertrophy
Child terms with annotated genes: positive regulation of cell growth involved in cardiac muscle cell development (1)
